ZKSCAN7 (zinc finger with KRAB and SCAN domains 7)
Homo sapiens, ChEA3 tissue library, retina

Content: genes co-expressed with the factor in samples of this tissue

Co-expressed genes (300):
KLHL7, ZNF140, SECISBP2, ZNF22, PURG, ZNF454, STOX2, SENP7, ZNF84, TRIM24, BACH2, TNKS, NSUN6, MED28, ZFP62, CRACD, ZNF662, ZNF3, PPIEL, GRIP1, CCNT2, PDE7A, CBR4, ADGRL2, CEP68,
CASD1, ZSWIM5, KMT5B, PLPPR1, RNF144A, NAA16, TSTD2, CXXC4, WDR19, MAPK8, MTERF2, RFX3, TRIM71, PTPRO, KIDINS220, PTPRD, C2CD5, ADGRB3, ZBTB10, NBPF12, DMTF1, ZNF248, VASH2, ZNF605, CCT6A3P,
TMTC4, GLCCI1, CDH12P2, MEIS1, FAM117B, GTF2IRD2B, ZSCAN9, SETDB1, ZNF789, EPC1, ZNF117, TRAPPC11, NWD2, ZSCAN26, ZNF502, DHX36, TRIM13, SRGAP3, ERV3-1, EFCAB7, LRRTM2, ZNF660, SSBP2, FUT9, RP3-403A15.5,
SMARCAD1, SLC4A8, ZNF189, SULT1C4, ZNF608, SORCS1, JAKMIP2, MLLT10, PCDHB15, SF3B1, MTF2, MAB21L1, CREB1, TMTC2, WDR48, PBX1, ZBTB26, RASA4CP, ZNF596, NSD3, RP4-635E18.9, TRMT13, TFDP2, C2orf68, GPM6A,
C9orf72, THSD7A, ZNF33B, E2F5, RBM5, SRSF12, BHLHE22, NKTR, MATR3, ZBED5, SLCO5A1, KBTBD6, ZNF10, ZNF300, ACVR2B, KIAA0408, PGAP1, PTPRZ1, RNPC3, SLC16A9, MEX3A, ZMYM2, TTC14, OSGEPL1, MASP2,
NR2E1, ADGRA3, ZNF354C, LRRN3, RASGEF1B, SCYL3, PTBP2, CSRNP3, TIA1, TPTE2P1, MVB12B, GTF2I, PNISR, NRARP, SOX2, DTX4, ANAPC4, ATF7IP, N4BP2, NAALAD2, ZNF704, ZNF195, DCLK2, CHD7, KIAA1958,
MRPS31P5, DACH1, ZNF197, RP4-777O23.3, SEPSECS, ZFP2, NR2C2, TOP2B, RBM4B, EPC2, ZNF512, CPSF6, CLK1, NR2C1, MARCHF8, ZFP37, SATB1, RCOR3, PCGF3, FAM184A, C8orf44, KCNMB4, ZSCAN23, SLC25A27, LZTFL1,
CCDC14, CNTRL, CEP41, MAGI1, MAML3, SNAPC3, PHIP, NHLRC3, MYB, CBLB, TRDMT1, GSTA4, ELMOD2, KLHL23, NRCAM, PAPOLG, SEMA6A, ZBTB5, HECTD2, MTERF4, SPAST, ZNF138, YAE1, NCAM1, NEUROG2,
MYO16, H3-3A, TAFA2, FNBP1L, CUX2, AGAP4, CREBZF, AIF1L, DNMT3A, UHRF2, RNF38, CYP2C8, DNALI1, UBR5, SNRPGP10, SKIDA1, QTMAN, LMBR1L, SOX4, GREB1, PDIK1L, PBRM1, POGZ, LSM11, GRIK2,
RP11-562I5.1, GRIA2, PAX6, EPM2AIP1, TMEM169, IQCB1, GTF2IP1, SOX5, STON1, USPL1, ZSCAN12, ARL5B, ARHGEF26, AASDH, RIPOR2, C14orf39, TRIM52, SUPT20H, RP11-159H10.1, PLXNC1, BCL11A, MPPED2, ZBTB39, TMEM218, SUPT7L,
SESTD1, CCDC88A, TMEM170B, HNRNPDL, SNCAIP, ZNF322, TRIM33, CELF2, RP11-488L18.6, PRTFDC1, NREP, EFS, TMEM260, LGR4, KALRN, THAP9, DPY19L2, PTMA, RIMS3, FAM184B, DCLK1, ANKRD10, ZNF250, CREB3L4, PLEKHA1,
RP11-213G2.5, ZNF572, FUBP1, TTC21B, TTC23L, BEND5, MSL2, RP11-611L7.2, ZNF678, EIF3EP1, SH3YL1, FZD3, ZBED8, UBXN7, ANKRD20A2P, FAM76B, CAVIN4, WDCP, AASDHPPT, CNR1, ASCL1, ZNF713, AC024937.6, RP11-295P9.13, RP11-248C1.3
